# Plasmacytoid dentritic cells, Blood

Organism: Homo sapiens
Source: singleCellBase
Tissue: Blood

Markers, PMID 28854175 (2):
LILRA4, SERPINF1

Markers, PMID 29706549 (5):
CD10- CD34 CD38 CD45RA IL3RA

Markers, PMID 30068984 (30):
- ALOX5AP (arachidonate 5-lipoxygenase activating protein)
- BCL11A (BCL11 transcription factor A)
- C12orf75 (chromosome 12 open reading frame 75)
- CCDC50 (coiled-coil domain containing 50)
- CLIC3 (CLIC family member 3)
- GZMB (granzyme B)
- IRF7 (interferon regulatory factor 7)
- IRF8 (interferon regulatory factor 8)
- ITM2C (integral membrane protein 2C)
- JCHAIN (joining chain of multimeric IgA and IgM)
- LILRA4 (leukocyte immunoglobulin like receptor A4)
- LRRC26 (leucine rich repeat containing 26)
- LTB (lymphotoxin beta)
- MZB1 (marginal zone B and B1 cell specific protein)
- OFD1 (OFD1 centriole and centriolar satellite protein)
- PLD4 (phospholipase D family member 4)
- PPP1R14B (protein phosphatase 1 regulatory inhibitor subunit 14B)
- PTPRS (protein tyrosine phosphatase receptor type S)
- SCT (secretin)
- SEC61B (SEC61 translocon subunit beta)
- SELENOS (selenoprotein S)
- SERPINF1 (serpin family F member 1)
- SMPD3 (sphingomyelin phosphodiesterase 3)
- SOX4 (SRY-box transcription factor 4)
- SPIB (Spi-B transcription factor)
- TCF4 (transcription factor 4)
- TCL1A (TCL1 family AKT coactivator A)
- TSPAN13 (tetraspanin 13)
- TXN (thioredoxin)
- UGCG (UDP-glucose ceramide glucosyltransferase)

Markers, PMID 31345789 (1):
IL3RA

Markers, PMID 31474370 (3):
GZMB, IRF7, LILRA4

Markers, PMID 31474370 (3):
GZMB IRF7 LILRA4

Markers, PMID 32747814 (10):
- GZMB (granzyme B)
- MZB1 (marginal zone B and B1 cell specific protein)
- LYZ (lysozyme)
- FCER1G (Fc epsilon receptor Ig)
- CD1C (CD1c molecule)
- IRF7 (interferon regulatory factor 7)
- JCHAIN (joining chain of multimeric IgA and IgM)
- CST3 (cystatin C)
- LILRA4 (leukocyte immunoglobulin like receptor A4)
- S100A8 (S100 calcium binding protein A8)

Markers, PMID 32764665 (1):
CLEC4C

Markers, PMID 32788748 (1):
LILRA4

Markers, PMID 32822091 (1):
IL3RA

Papers: Multiplexed quantification of proteins and transcripts in single cells | Integrated Single-Cell Analysis Maps the Continuous Regulatory Landscape of Human Hematopoietic Differentiation | High-density single cell mRNA sequencing to characterize circulating tumor cells in hepatocellular carcinoma | Epigenomics and Single-Cell SequencingDefne a Developmental Hierarchy inLangerhans Cell Histiocytosis | Single-Cell Analysis of Crohn s Disease Lesions Identifies a Pathogenic Cellular Module Associated with Resistance to Anti-TNF Therapy
